Disease: xeroderma pigmentosum variant type
Species: Caenorhabditis elegans
Database: Alliance of Genome Resources disease annotations
Description: A xeroderma pigmentosum characterized by normal DNA excision repair, but defective postreplication repair that has material basis in mutations in the POLH gene on chromosome 6p21.1.
Identifier: DOID:0110847
Synonyms: Photosensitivity with defective DNA synthesis; Xeroderma pigmentosum with normal DNA repair rates; XPV
Parent terms: is a xeroderma pigmentosum
Evidence codes: IEA electronic annotation

Associated genes (1):
- polh-1 (DNA polymerase eta): implicated via orthology, IEA based on POLH (Hsa), Polh (Mmu)
